# subregion EDC of AMMC zone E

Organism: Drosophila melanogaster
Source: Alliance of Genome Resources curated wild-type expression

Subregion of AMMC zone E. This is a protrusion from the medial end of subregion EDM that is rich in the presynapses of Johnston organ neurons. This forms the commissure of JON, which crosses to the contralateral antennal mechanosensory and motor center.

Genes expressed here (1):
- Ugt36D1 (UDP-glycosyltransferase family 36 member D1): (adult stage, in situ reporter)

Identifier: FBbt:00047912
Synonyms: antennal mechanosensory and motor center subarea EDC; bundle E dorsal in the commissure; Johnston organ neuron bundle EDC; JON bundle EDC; JON-EDC bundle; primary auditory center subarea EDC
Parent terms: is a synaptic neuropil subdomain; part of antennal mechanosensory and motor center zone E
